GO term: fatty acid beta-oxidation using acyl-CoA dehydrogenase
Species: Pseudomonas aeruginosa PAO1
Database: Gene Ontology annotations
Description: A fatty acid beta-oxidation pathway in which the initial step of each oxidation cycle, which converts an acyl-CoA to a trans-2-enoyl-CoA, is catalyzed by acyl-CoA dehydrogenase; the electrons removed by oxidation pass through the respiratory chain to oxygen and leave H2O as the product. Fatty acid beta-oxidation begins with the addition of coenzyme A to a fatty acid, and ends when only two or three carbons remain (as acetyl-CoA or propionyl-CoA respectively).
Identifier: GO:0033539
Parent terms: is a fatty acid beta-oxidation
Aspect: biological process
Evidence codes: IBA biological aspect of ancestor; IEA electronic annotation

Genes annotated directly (1):
- PA2815 (acyl-CoA dehydrogenase): involved in, IEA; IBA

Genes annotated directly: involved in, IBA (18):
- atuD (citronellyl-CoA dehydrogenase)
- etfA (electron transfer flavoprotein subunit alpha)
- gcdH (glutaryl-CoA dehydrogenase)
- PA0879 (acyl-CoA dehydrogenase)
- PA1022 (acyl-CoA dehydrogenase)
- PA1187 (acyl-CoA dehydrogenase)
- PA1535 (acyl-CoA dehydrogenase)
- PA1631 (acyl-CoA dehydrogenase)
- PA2324 (hypothetical protein)
- PA2325 (hypothetical protein)
- PA2330 (hypothetical protein)
- PA2346 (hypothetical protein)
- PA2347 (hypothetical protein)
- PA2550 (acyl-CoA dehydrogenase)
- PA4435 (acyl-CoA dehydrogenase)
- PA4994 (acyl-CoA dehydrogenase)
- PA4995 (acyl-CoA dehydrogenase)
- PA5400 (electron transfer flavoprotein subunit alpha)
